GO term: zinc ion import into Golgi lumen
Species: Xenopus tropicalis
Database: Gene Ontology annotations
Description: The directed import of zinc(2+) from the cytosol across the Golgi membrane into the Golgi lumen.
Identifier: GO:1904257
Synonyms: cytosol to Golgi apparatus zinc transport; zinc II ion import across Golgi membrane; zinc ion import across Golgi membrane; zinc ion import into Golgi apparatus; zinc(2+) import across Golgi membrane
Parent terms: is a zinc ion import into organelle; is a cytosol to Golgi apparatus transport
Aspect: biological process
Evidence codes: IBA biological aspect of ancestor; ISS sequence or structural similarity

Genes annotated directly (3):
- slc30a5 (solute carrier family 30 (zinc transporter), member 5): acts upstream of or within, ISS | involved in, IBA
- slc30a6 (solute carrier family 30 (zinc transporter), member 6): acts upstream of or within, ISS
- slc30a7 (solute carrier family 30 (zinc transporter), member 7): acts upstream of or within, ISS | involved in, IBA
